# receptor tyrosine kinase binding

Organism: Homo sapiens
Source: Harmonizome dataset GO Molecular Function Annotations 2025
Set type: molecular function
Association: gene-molecular function associations from curated gene annotations
Measurement: association by literature curation

Interacting selectively and non-covalently with a receptor that possesses protein tyrosine kinase activity. (Gene Ontology, GO_0030971)

Genes (64):
- ACP4 (acid phosphatase 4)
- ALKAL1 (ALK and LTK ligand 1)
- ALKAL2 (ALK and LTK ligand 2)
- ANGPT1 (angiopoietin 1)
- ANGPT2 (angiopoietin 2)
- ANGPT4 (angiopoietin 4)
- ARHGEF16 (Rho guanine nucleotide exchange factor 16)
- BLNK (B cell linker)
- CBL (Cbl proto-oncogene)
- CORIN (corin, serine peptidase)
- CPNE3 (copine 3)
- CRK (CRK proto-oncogene, adaptor protein)
- CRKL (CRK like proto-oncogene, adaptor protein)
- DOCK4 (dedicator of cytokinesis 4)
- DUSP3 (dual specificity phosphatase 3)
- ELMO2 (engulfment and cell motility 2)
- ERBB2 (erb-b2 receptor tyrosine kinase 2)
- FIZ1 (FLT3 interacting zinc finger 1)
- FLT3LG (fms related receptor tyrosine kinase 3 ligand)
- FRS2 (fibroblast growth factor receptor substrate 2)
- FRS3 (fibroblast growth factor receptor substrate 3)
- GAB2 (GRB2 associated binding protein 2)
- GAB4 (GRB2 associated binding protein family member 4)
- GAS6 (growth arrest specific 6)
- GFRAL (GDNF family receptor alpha like)
- GRAPL (GRB2 related adaptor protein like)
- GRB14 (growth factor receptor bound protein 14)
- HYAL2 (hyaluronidase 2)
- IRS1 (insulin receptor substrate 1)
- ITGAX (integrin subunit alpha X)
- MAP3K7 (mitogen-activated protein kinase kinase kinase 7)
- MMAB (metabolism of cobalamin associated B)
- MMACHC (metabolism of cobalamin associated C)
- NCK1 (NCK adaptor protein 1)
- NCK2 (NCK adaptor protein 2)
- NRG1 (neuregulin 1)
- NRG3 (neuregulin 3)
- PCNA (proliferating cell nuclear antigen)
- PIK3R1 (phosphoinositide-3-kinase regulatory subunit 1)
- PIK3R2 (phosphoinositide-3-kinase regulatory subunit 2)
- PITPNM1 (phosphatidylinositol transfer protein membrane associated 1)
- PITPNM2 (phosphatidylinositol transfer protein membrane associated 2)
- PITPNM3 (PITPNM family member 3)
- PTPN1 (protein tyrosine phosphatase non-receptor type 1)
- PTPN11 (protein tyrosine phosphatase non-receptor type 11)
- PTPN14 (protein tyrosine phosphatase non-receptor type 14)
- PTPN2 (protein tyrosine phosphatase non-receptor type 2)
- RACK1 (receptor for activated C kinase 1)
- RNF41 (ring finger protein 41)
- SH2B1 (SH2B adaptor protein 1)
- SH2B2 (SH2B adaptor protein 2)
- SH2B3 (SH2B adaptor protein 3)
- SHC1 (SHC adaptor protein 1)
- SHC2 (SHC adaptor protein 2)
- SHC3 (SHC adaptor protein 3)
- SHC4 (SHC adaptor protein 4)
- SOCS5 (suppressor of cytokine signaling 5)
- SQSTM1 (sequestosome 1)
- STAP1 (signal transducing adaptor family member 1)
- STK4 (serine/threonine kinase 4)
- TOB1 (transducer of ERBB2, 1)
- TP53 (tumor protein p53)
- TRADD (TNFRSF1A associated via death domain)
- TRAT1 (T cell receptor associated transmembrane adaptor 1)

Link: http://amigo.geneontology.org/amigo/term/GO:0030971
